GO term: positive regulation of NK T cell proliferation
Species: Macaca mulatta
Database: Gene Ontology annotations
Description: Any process that activates or increases the frequency, rate or extent of natural killer T cell proliferation.
Identifier: GO:0051142
Synonyms: positive regulation of natural killer T cell proliferation; positive regulation of natural T cell proliferation; positive regulation of NK T lymphocyte proliferation; positive regulation of NK T-cell proliferation; positive regulation of NK T-lymphocyte proliferation; positive regulation of NKT cell proliferation
Parent terms: is a positive regulation of alpha-beta T cell proliferation; is a positive regulation of NK T cell activation; is a regulation of NK T cell proliferation
Regulates: positively regulates NK T cell proliferation
Aspect: biological process
Evidence codes: IEA electronic annotation

Genes annotated directly: involved in, IEA (4):
- IL23A (interleukin 23 subunit alpha)
- IL18 (interleukin 18)
- IL12B (interleukin 12B)
- RASAL3 (RAS protein activator like 3)
